Chronic hepatitis C genotype 4
Homo sapiens, DisGeNET, all sources

UMLS: C4049431
Class: Disease or Syndrome

Score below 0.1, mostly text-mined (10):
IFNA2, IFNA1, IFNA13, IFNG, IL10, CXCL10, PAEP, TNF, ABCB11, IFNL3
